clathrin binding
Sus scrofa, Gene Ontology annotations

Binding to a clathrin heavy or light chain, the main components of the coat of coated vesicles and coated pits, and which also occurs in synaptic vesicles.

Identifier: GO:0030276
Parent terms: is a protein binding
Child terms with annotated genes: clathrin heavy chain binding (6); clathrin light chain binding (6)
Aspect: molecular function
Evidence codes: IBA biological aspect of ancestor; IEA electronic annotation

Genes annotated directly (3):
- AFTPH (aftiphilin): enables, IEA; IBA
- AP2B1 (adaptor related protein complex 2 subunit beta 1): enables, IEA; IBA
- CLBA1 (clathrin binding box of aftiphilin containing 1): enables, IEA; IBA

Genes annotated directly: enables, IEA (13):
A0A287AA37, AP1B1, AP4B1, CD2AP, HIP1, HIP1R, LDLRAP1, LRRK2, NCALD, PICALM, PIK3C2A, SMAP1, SNAP91

Genes annotated directly: enables, IBA; IEA (4):
CLINT1, TOM1, TOM1L1, TOM1L2

Genes annotated directly: enables, IBA (5):
DNAJC6, ENTHD1, EPN1, EPN3, GAK

Further genes annotated to more specific terms (8):
CALY, CEMIP, CLTA, CLTC, GPR107, LMBRD1, NSG1, NSG2
